Lynch syndrome
Danio rerio, Alliance of Genome Resources disease annotations

A syndrome that is characterized by an increased risk for colon cancer and cancers of the endometrium, ovary, stomach, small intestine, hepatobiliary tract, urinary tract, brain, and skin and has material basis in mutation of mismatch repair genes that increases the risk of many types of cancers.

Identifier: DOID:3883
Synonyms: APC-mutation negative familial colorectal cancer; familial nonpolyposis colon cancer; hereditary defective mismatch repair syndrome; hereditary non-polyposis colon cancer; hereditary nonpolyposis colon cancer; Hereditary non-polyposis colon cancer syndrome
Parent terms: is a autosomal dominant disease; is a Hereditary Neoplastic Syndromes; is a Colorectal Neoplasms; is a DNA Repair-Deficiency Disorders
Child terms with annotated genes: hereditary nonpolyposis colorectal cancer type 8 (2); Lynch syndrome 1 (1); hereditary nonpolyposis colorectal cancer type 5 (1); hereditary nonpolyposis colorectal cancer type 6 (2); hereditary nonpolyposis colorectal cancer type 2 (3); hereditary nonpolyposis colorectal cancer type 4 (1); hereditary nonpolyposis colorectal cancer type 7 (1)
Evidence codes: IEA electronic annotation

Associated genes (35):
- rnaset2 (ribonuclease T2): implicated via orthology, IEA based on RNASET2 (Hsa)
- tgfbr1b (transforming growth factor, beta receptor 1 b): implicated via orthology, IEA based on TGFBR1 (Hsa)
- taf1b (TATA box binding protein (Tbp)-associated factor, RNA polymerase I, B): implicated via orthology, IEA based on TAF1B (Hsa)
- mre11a (MRE11 homolog A, double strand break repair nuclease): implicated via orthology, IEA based on MRE11 (Hsa)
- aste1a (asteroid structure-specific endonuclease 1a): implicated via orthology, IEA based on ASTE1 (Hsa)
- gstm.1 (glutathione S-transferase mu, tandem duplicate 1): implicated via orthology, IEA based on GSTM1 (Hsa)
- ca9 (carbonic anhydrase 9): marker via orthology, IEA based on CA9 (Hsa)
- marcksa (myristoylated alanine-rich protein kinase C substrate a): implicated via orthology, IEA based on MARCKS (Hsa)
- tgfbr2a (transforming growth factor beta receptor 2a): implicated via orthology, IEA based on TGFBR2 (Hsa)
- aste1b (asteroid structure-specific endonuclease 1b): implicated via orthology, IEA based on ASTE1 (Hsa)
- gstt1a (glutathione S-transferase theta 1a): implicated via orthology, IEA based on GSTT1 (Hsa)
- tgfbr1a (transforming growth factor, beta receptor 1 a): implicated via orthology, IEA based on TGFBR1 (Hsa)
- cahz (carbonic anhydrase): marker via orthology, IEA based on CA2 (Hsa)
- tcf4 (transcription factor 4): implicated via orthology, IEA based on TCF4 (Hsa)
- mlh3 (mutL homolog 3 (E. coli)): implicated via orthology, IEA based on MLH3 (Hsa)
- mlh1 (mutL homolog 1, colon cancer, nonpolyposis type 2 (E. coli)): implicated via orthology, IEA based on MLH1 (Hsa), MLH1 (Sce), Mlh1 (Mmu)
- msh2 (mutS homolog 2 (E. coli)): implicated via orthology, IEA based on MSH2 (Hsa); IEA based on MSH2 (Hsa), MSH2 (Sce), Msh2 (Mmu)
- acvr2aa (activin A receptor type 2Aa): implicated via orthology, IEA based on ACVR2A (Hsa)
- gstm.2 (glutathione S-transferase mu tandem duplicate 2): implicated via orthology, IEA based on GSTM1 (Hsa)
- smad3a (SMAD family member 3a): implicated via orthology, IEA based on SMAD3 (Hsa)
- gstt1b (glutathione S-transferase theta 1b): implicated via orthology, IEA based on GSTT1 (Hsa)
- acvr2ab (activin A receptor type 2Ab): implicated via orthology, IEA based on ACVR2A (Hsa)
- e2f4 (E2F transcription factor 4): implicated via orthology, IEA based on E2F4 (Hsa)
- smad3b (SMAD family member 3b): implicated via orthology, IEA based on SMAD3 (Hsa)
- pms1 (PMS1 homolog 1, mismatch repair system component): implicated via orthology, IEA based on PMS1 (Hsa)
- pms2 (PMS1 homolog 2, mismatch repair system component): implicated via orthology, IEA based on PMS2 (Hsa)
- ca2 (carbonic anhydrase 2): marker via orthology, IEA based on CA2 (Hsa)
- kras (KRas proto-oncogene, GTPase): implicated via orthology, IEA based on KRAS (Hsa)
- tgfbr2b (transforming growth factor beta receptor 2b): implicated via orthology, IEA based on TGFBR2 (Hsa)
- ca12 (carbonic anhydrase 12): marker via orthology, IEA based on CA12 (Hsa)
- smad2 (SMAD family member 2): implicated via orthology, IEA based on SMAD2 (Hsa)
- smad4b (SMAD family member 4b): implicated via orthology, IEA based on SMAD4 (Hsa)
- marcksb (myristoylated alanine-rich protein kinase C substrate b): implicated via orthology, IEA based on MARCKS (Hsa)
- smad4a (SMAD family member 4a): implicated via orthology, IEA based on SMAD4 (Hsa)
- msh6 (mutS homolog 6 (E. coli)): implicated via orthology, IEA based on MSH6 (Hsa), msh-6 (Cel)

Further genes annotated to more specific terms (2):
epcam, fhit
